Organism: Homo sapiens
Source: Harmonizome
Protein domains predicted for gene products based on sequence similarity to known domain signatures

Protein of unknown function DUF1126: EFHC1, EFHC2
Choline/ethanolamine phosphotransferase: CEPT1, CHPT1, SELENOI
Nucleolar complex protein 4: NOC4L
G-protein-signalling modulator 1: GPSM1
Protein of unknown function DUF167: C15orf40
Acylphosphatase-2: ACYP2
Protein of unknown function DUF3512: BRD7, BRD9
XC chemokine receptor 1: XCR1
ECSIT: ECSIT
  ECSIT signalling integrator.  (NCBI Entrez Gene Database, 51295)
Protein of unknown function DUF4607: C12orf42
Endoribonuclease XendoU: ENDOU
Guanidinoacetate N-methyltransferase: GAMT
CXC chemokine 10: CXCL10
Toll-like receptor 1: TLR1
Monoacylglycerol lipase protein ABHD12: ABHD12
Protein of unknown function DUF4656: KDF1
CXC chemokine 16: CXCL16
ZW10 interactor: ZWINT
SCO-spondin: SSPOP
Ku70: XRCC6
Thymic stromal lymphopoietin: TSLP
Pex19 protein: PEX19
CC chemokine receptor 4: CCR4
Homeobox protein Pitx/unc30: PITX1, PITX2, PITX3
Modulator of retrovirus infection: CYREN
CC chemokine receptor 7: CCR7
Domain of unknown function DUF4520: C5orf34
Alstrom syndrome protein 1: ALMS1
Chordin: CHRD
Flavin monooxygenase (FMO) 4: FMO4

Collection: InterPro Predicted Protein Domain Annotations
